tranilast TTD 00011519
Homo sapiens, Enrichr library DSigDB

Set type: genes related to a drug: targets, kinase assay hits, perturbation signatures and literature links
Resource: http://tanlab.ucdenver.edu/DSigDB/DSigDBv1.0/

Genes (18):
AHR, ARSA, ATAD5, ESR1, HPGD, HRH1, HSP90AA1, KCNH2, MDM2, MDM4, NPC1, NR2F2, PKM, RAB9A, SENP6, SENP8, STS, TP53
